Relations of Homo sapiens CDK12 in MSigDB transcription factor motif sets, through Pathway Commons

CDK12 has its expression controlled by ETS2; GTF2A1; GTF2A2; LEF1; MAZ; PAX4; RREB1.